# ALDH3A2

Organism: Homo sapiens
Source: miEAA, miRTarBase mature

microRNAs (3):
- hsa-miR-155-5p
- hsa-miR-193b-3p
- hsa-miR-7-5p
